# 4-hydroxy-3-methoxy-5-polyprenylbenzoate decarboxylase activity

Organism: Schizosaccharomyces pombe
Source: Gene Ontology annotations
Aspect: molecular function
Evidence codes: IBA biological aspect of ancestor; IEA electronic annotation; ISS sequence or structural similarity

Catalysis of the reaction: a 4-hydroxy-3-methoxy-5-(all-trans-polyprenyl)benzoate + H+ = a 2-methoxy-6-(all-trans-polyprenyl)phenol + CO2.

Genes annotated directly (1):
- coq4 (ubiquinone biosynthesis protein Coq4): enables, IEA; ISS; IBA

Identifier: GO:0120539
Parent terms: is a carboxy-lyase activity
